GO term: chromosome, telomeric repeat region
Species: Caenorhabditis elegans
Database: Gene Ontology annotations
Description: A complex of DNA and protein that seals the end of a chromosome. The telomeric repeat DNA consists of simple tandemly repeated sequences specific for each species. Typically one strand is G-rich and the other C-rich. The G-rich strand forms a 3'-terminal overhang, the length of which varies with species. The single strand overhang is bound by a variety of proteins, including telomere capping proteins that bind to the single-stranded DNA and seal the telomeric loop.
Identifier: GO:0140445
Parent terms: is a chromosome, telomeric region
Aspect: cellular component
Evidence codes: IBA biological aspect of ancestor

Genes annotated directly (3):
- hpr-17 (uncharacterized protein): is active in, IBA
- rif-1.1 (CID domain-containing protein): is active in, IBA
- rif-1.2 (BRCT domain-containing protein): is active in, IBA
